Organism: Homo sapiens
Source: Human Phenotype Ontology gene annotations

Genes with this phenotype in their diseases (1):
- CYP27A1 (cytochrome P450 family 27 subfamily A member 1): cerebrotendinous xanthomatosis (OMIM:213700, 2/2)

Phenotype: Elevated CSF cholestanol concentration
The concentration of cholestanol in the cerebrospinal fluid (CSF) is above the upper limit of normal. Cholestanol is the 5-alpha-dihydro derivative of cholesterol.
Identifier: HP:6000203
Synonyms: Elevated CSF cholestanol
Parent terms: is a Abnormal CSF metabolite concentration
